Organism: Homo sapiens
Source: Enrichr library Rare Diseases AutoRIF ARCHS4 Predictions
Set type: genes associated with a disease
Resource: https://amp.pharm.mssm.edu/geneshot/

Genes (200):
UBA1, AHCY, MAN2C1, SKIC2, PYCR1, PPP6R1, TMEM129, BAG6, AARS1, PIEZO1, UBAP2L, CAD, PHRF1, NOP9, DDX11, PSMD3, PTBP1, SSRP1, RHOT2, SNRNP70, TBCD, POR, ATAD3A, TRAP1, XAB2,
ATXN2L, LDB1, PTPN23, INO80E, PRKCSH, INPPL1, PRPF8, MED24, BLTP2, CLUH, CUL7, SCAP, USP19, TAF1C, PPIL2, POLD1, TRIM28, USP5, CHERP, SCARB1, TOMM20, SLC4A2, EIF4G1, SEPTIN9, MOGS,
DHX37, EPHB4, CARM1, HCFC1, NUP210, SMPD4, AP3D1, DUSP9, UBTF, CDC37, SUPT6H, TBC1D9B, ABCB6, TAF15, HDLBP, CCAR2, LSS, POLE, KAT2A, PCYT2, MTA1, MYBBP1A, UBR4, CABIN1, ANKRD52,
AKAP8L, RPTOR, PTPA, HMGXB3, PPP5C, PLCG1, NUMA1, WASH5P, SLC12A4, NOC2L, NEURL4, EEF1G, SNRNP200, DCAF11, WDR6, EIF4H, AKT1, ILF3, GBF1, SCRIB, MAZ, DLST, PRRC2B, GCN1, MCM3AP,
SCAF1, SND1, HIRA, ARFGAP1, MAN1B1, MAP2K2, NECAB3, POM121, SRRT, ANAPC2, PRPF19, SRRM2, FBXO31, STK11, U2AF2, ACIN1, RP11-958N24.1, NDUFV1, HNRNPUL1, WASH2P, GANAB, NACC1, ALDH4A1, INCENP, NOMO1,
TRAF7, CMTR1, EIF3C, VARS1, ZC3H7B, DNM2, ACADVL, HUWE1, SENP3, EML3, EIF3B, STK25, SLC39A7, SF3B3, TSC2, TRPC4AP, DDX54, RUSF1, HNRNPL, SGTA, DCAF15, DHX38, POLRMT, CPSF1, GAK,
CNOT3, SBF1, UPF1, SF3A2, PES1, TONSL, SLC26A1, FBXL19, GTF2H4, NELFB, KLHDC3, NPLOC4, RTEL1, DAZAP1, REPIN1, SMG5, ADAMTS5, PRRC2A, EHMT2, LRPPRC, EXOC7, CIZ1, ERF, GTF3C1, MTA2,
LRP5, UBFD1, TAOK2, DCAF8, RNF40, PPP6R2, KDM5C, SREBF2, CHD4, FKBP4, SRCAP, SCARA5, RAVER1, LONP1, INTS1, THOP1, CDK16, KHSRP, AKT2, PCNX3, SYMPK, TMEM259, MBTPS1, EEF2, HDGF

Gene list: Hypogonadism alopecia diabetes mellitus mental retardation and extrapyramidal syndrome
